Disease: Proximal tubulopathy
Species: Homo sapiens
Database: DisGeNET, all sources
UMLS: C1839603
Class: Finding

Score 0.1 to 0.3 (37):
ALDOB, CLCN5, ETFA, ETFB, ETFDH, MT-ND1, MT-ND2, MT-ND3, NDUFA1, NDUFA6, NDUFB3, NDUFB9, NDUFB10, NDUFS1, NDUFS2, NDUFS3, NDUFV1, NDUFS4, NDUFS6, NDUFS8, NDUFV2, OCRL, PMM2, SLC34A1, NDUFAF3,
NDUFAF4, RRM2B, NDUFAF1, TIMMDC1, NDUFB11, FOXRED1, TMEM126B, NDUFAF5, NUBPL, NDUFAF2, NDUFA11, NDUFS7
